Disease: spermatogenic failure 21
Species: Caenorhabditis elegans
Database: Alliance of Genome Resources disease annotations
Description: A male infertility due to acephalic spermatozoa that is characterized by acephalic spermatozoa, reduced sperm number and impaired sperm motility that has material basis in homozygous mutation in the BRDT gene on chromosome 1p22.
Identifier: DOID:0070163
Synonyms: BRDT-RELATED CONDITION; SPGF21
Parent terms: is a autosomal recessive disease; is a male infertility due to acephalic spermatozoa
Evidence codes: IEA electronic annotation

Associated genes (1):
- bet-1 (Bromodomain-containing protein bet-1): implicated via orthology, IEA based on BRDT (Hsa)
